Organism: Mus musculus
Source: CellMarker 2.0
Tissue: Undefined
Condition: Intestinal Cancer

Marker genes (1):
- Alcam (activated leukocyte cell adhesion molecule): reported as CD166; review (PMID 23540661)

Cell type: Cancer stem cell, Undefined, Intestinal Cancer
Papers: Strategies for isolating and enriching cancer stem cells: well begun is half done. Stem cells and development 2013 (PMID 23540661)
